# decreased RNA level during cellular response to purvalanol A

Organism: Schizosaccharomyces pombe
Source: PomBase single-locus phenotype annotations

A cell phenotype observed in the vegetative growth phase of the life cycle in which the amount of RNA measured in a cell during a cellular response to purvalanol A is lower than normal. Total RNA or a specific RNA may be affected.

Genes whose perturbation gives this phenotype (2):
- pap1 (DNA-binding transcription factor, oxidative stress-responsive Pap1/Caf3): pap1delta (deletion, quantitative PCR) PMID:22840777
- prt1 (transcription factor): prt1delta (deletion, quantitative PCR) PMID:22840777

Identifier: FYPO:0001684
Synonyms: decreased RNA level during cellular response to purvalanol A during vegetative growth; decreased transcript level during cellular response to purvalanol A; reduced RNA level during cellular response to purvalanol A
Parent terms: is a decreased RNA level during vegetative growth
